fatty acid beta-oxidation (GO:0006635)
Caenorhabditis elegans, WormEnrichr library GO Biological Process 2018

Set type: genes annotated to a Gene Ontology biological process

Genes (27):
- acaa-2 (3-ketoacyl-CoA thiolase, mitochondrial)
- acdh-10 (putative medium-chain specific acyl-CoA dehydrogenase 10, mitochondrial)
- acdh-7 (Medium-chain specific acyl-CoA dehydrogenase, mitochondrial)
- acdh-8 (medium-chain acyl-CoA dehydrogenase)
- acox-1.1 (Acyl-coenzyme A oxidase acox-1.1)
- acox-1.2 (Acyl-coenzyme A oxidase acox-1.2)
- acox-1.3 (Acyl-coenzyme A oxidase acox-1.3)
- acox-1.4 (Acyl-coenzyme A oxidase acox-1.4)
- acox-1.5 (putative acyl-coenzyme A oxidase acox-1.5)
- acox-1.6 (Acyl-coenzyme A oxidase)
- acox-3 (Acyl-coenzyme A oxidase acox-3)
- C32E8.9 (Ethylmalonyl-CoA decarboxylase)
- cpt-2 (Calponin-homology (CH) domain-containing protein;Choline/carnitine acyltransferase domain-containing protein)
- ech-1.1 (Trifunctional enzyme subunit alpha, mitochondrial)
- ech-1.2 (Trifunctional enzyme subunit alpha, mitochondrial)
- ech-4 (Delta(3),Delta(2)-enoyl-CoA isomerase)
- ech-5 (Enoyl-CoA hydratase, mitochondrial)
- ech-6 (putative enoyl-CoA hydratase, mitochondrial)
- ech-7 (putative enoyl-CoA hydratase, mitochondrial)
- ech-8 (Enoyl-CoA Hydratase)
- ech-9 (Enoyl-CoA Hydratase)
- etfa-1 (putative electron transfer flavoprotein subunit alpha, mitochondrial)
- hach-1 (3-hydroxyisobutyryl-CoA hydrolase, mitochondrial)
- hadb-1 (putative 3-ketoacyl-CoA thiolase)
- kat-1 (Acetyl-CoA acetyltransferase homolog, mitochondrial)
- maoc-1 (MaoC-like domain-containing protein)
- T02G5.7 (Acetyl-CoA C-acetyltransferase)
